# positive regulation of muscle contraction

Organism: Rattus norvegicus
Source: Gene Ontology annotations
Aspect: biological process
Evidence codes: IGI genetic interaction; IMP mutant phenotype; ISO sequence orthology

Any process that activates or increases the frequency, rate or extent of muscle contraction.

Genes annotated directly (2):
- Eno1 (enolase 1): involved in, ISO
- Map2k1 (mitogen activated protein kinase kinase 1): involved in, IGI with UniProtKB:P06733 (occurs in cardiac myoblast; happens during cellular response to hypoxia) PMID:15459207; IMP (occurs in cardiac myoblast; happens during cellular response to hypoxia) PMID:15459207

Further genes annotated to more specific terms (55):
AABR07005775.1, Abat, Ace2, Actn3, Ada, Adra1a, Adra2b, Atp1a1, Atp2a1, Ccn2, Chga, Chrm3, Cttn, Edn1, Edn2, Edn3, F2r, Ghrl, Ghsr, Gper1, Gsto1, Hsp90aa1, Itga2, Kcnq1, Kit,
Lck, Mir21, Mylk, Mylk2, Myocd, Nmu, Npnt, Nppa, Npy2r, Oxgr1, Oxt, Oxtr, Pawr, Prok2, Ptafr, Ptger3, Ptgs1, Ptgs2, Rgs2, Rhoa, Smtn, Sphk1, Spx, Srf, Tacr1,
Tacr2, Tacr3, Tbxa2r, Trpv4, Ucn

Identifier: GO:0045933
Synonyms: up regulation of muscle contraction; up-regulation of muscle contraction; upregulation of muscle contraction
Parent terms: is a regulation of muscle contraction; is a positive regulation of multicellular organismal process
Regulates: positively regulates muscle contraction
Child terms with annotated genes: positive regulation of smooth muscle contraction (39); positive regulation of striated muscle contraction (17)
